Organism: Homo sapiens
Source: ChEA3 tissue library, breast
Content: genes co-expressed with the factor in samples of this tissue

Co-expressed genes (300):
VPS45 ZFP62 TDRD5 HLTF ZNF138 PPP6R3 TADA1 NRAS GNPNAT1 SLC35A1 ZNF32 NUDT12 CEP15 NELFCD ERI2 GPHRB HENMT1 GRHL2 KLHL12 LYSET KCTD3 HMGN1 ZNF572 SRSF1 TBC1D30
TOP2B TDRKH RAD54B NSUN7 GLE1 SETDB1 TBK1 ZMYND11 TRIM37 RPL30 TRIM60P18 PRELID3B PSPC1 BCAS2 TAF11 PLEKHF2 FANCI CTPS2 COIL ZNF354A PRMT6 GPR160 RPS6KB1 FOXA1 DCAF13
ANKRD46 ENSA LEO1 HEATR6 BRIP1 JPT2 SLC9A2 CAND1 MIER3 PSMD6 MRPL9 TOPBP1 EPB41L5 TIMELESS THOC7 ZNF680 ICA1 VN1R83P ZMYM2 SIKE1 MYEF2 PRIM1 MYO5C ZNF287 NBN
ERH ZNF410 CSDE1 TMEM106C APPBP2 STRBP CERS2 MTMR4 ZNF443 STOX1 ATXN7L3B DHX9 CRNKL1 MCRS1 GPHRA DCLRE1B LMNB1 FTCDNL1 ANKRD18EP PDIK1L UBR7 COG4 HMGN2 PPM1H USP32
EXOC6 IDE DHX40 RMND1 HNRNPF KRT18 CREB3L4 SHLD2 DCPH1 ZNF823 INTS2 KIF22 TAF9B MSH2 ANXA9 UBE4A MAGEF1 KANSL2 RACGAP1 RP3-382I10.7 RBM12B DCP2 HNRNPA1P16 TAF7 VPS52
ZNF627 XPOT TATDN1 TUBD1 FAM120AOS PSMD4 APH1A CDYL2 THUMPD3 SPIN3 SMARCD2 ZSCAN32 GPR27 NIF3L1 ALKBH1 TDG AGGF1 ATP5MC2 EIF2S1 CPSF6 SETD3 ZFP1 INTS8 JADE3 ZBTB2
ANAPC7 SNX4 ZDHHC23 RNF139 RPE MCM4 NEMP1 B3GALNT1 ARPP19 HIPK1 EPCAM DYNLRB2 FTSJ3 CH17-140K24.5 PREX1 BAMBI RIDA KDM5B ATP6V1C1 TYW2 NOL11 POLR3C NCAM2 XXBAC-BPG248L24.10 PHOSPHO2
UNG SLC39A9 FIGNL1 PIERCE1 TMEM183A FRAT2 GTF2E1 AP1G1 METTL18 GINS1 BOD1 ZNF217 DNA2 OTUD6B ZNF140 ZNF252P EIF4B NCBP2 MCCC2 CDK2 TTC39A XPO1 GPD1L RFC3 RP11-248C1.3
ZG16B DNAJC22 ZNF664 ENOPH1 CCDC170 SPOPL MTFR1 VIPAS39 NUCKS1 POGK KMT5B RFX5 MATR3 XBP1 MED13 ZBTB6 SKA2 UBL3 ZBTB26 MCM2 MKS1 DDX31 COA4 BOLA1 KBTBD4
SRSF9 SLC25A15 SOCS4 C9orf43 MTERF3 CLTC CCDC117 PAPOLA CREBZF GDI2 SUCO ZNF146 ZSCAN9 PCCB RFWD3 TLK2 ZNF84 ZC3H11A CCDC87 GOLGA5 NUP107 SF3B3 TTF2 DARS2 SRP54
SMG8 TIMCC TASP1 INTS14 SLF2 MTMR1 CPNE3 RAB39B NSMCE2 EARS2 RAD51C RABEP1 CCT3 LYPLA1 EIF3E RBAK HOXC11 DDX23 RP11-895M11.2 RRN3 TSFM ZNF887P STYX MAP10 ZBED8
CH507-9B2.3 SHTN1 ARL6IP1 FREM2 AZIN1 CDK4 XPO5 IQANK1 GEMIN5 HARS2 COQ10BP2 GMPS ERBB3 PAIP1 VIRMA RBM4 RP11-27I1.4 PPP1R15B NCOA3 LTAP1 CDV3 AP4B1 SKIC8 ZNF682 VSIG10

Transcription factor: ZNF239 (zinc finger protein 239)
